Organism: Homo sapiens
Source: GenCC gene-disease validity submissions

Genes (1):
- TIMM8A (translocase of inner mitochondrial membrane 8A): strong (x-linked, Ambry Genetics); definitive (x-linked, ClinGen) PMID:10878669 PMID:11803487; strong (x-linked, Genomics England PanelApp); strong (x-linked, Labcorp Genetics (formerly Invitae)) PMID:11601506 PMID:11956200; 3 more

Disease: deafness dystonia syndrome
Identifier: MONDO:0010578
